Disease: otopalatodigital syndrome spectrum disorder
Species: Danio rerio
Database: Alliance of Genome Resources disease annotations
Description: A bone development disease characterized by typical facial anomalies and a generalized bone dysplasia with osteodysplastic changes with skeletal dysplasia developing as varying combinations and degrees of undertubulation of the long bones, cortical irregularity and campomelia. Most but not all subtypes are associated with mutations in FLNA on chromosome Xq28.
Identifier: DOID:0111782
Synonyms: fronto-otopalatodigital osteodysplasia; OPD spectrum disorder; OPSD; otopalatodigital spectrum disorder; OTOPALATODIGITAL SYNDROME
Parent terms: is a osteochondrodysplasia; is a Congenital Hand Deformities; is a Craniofacial Abnormalities
Child terms with annotated genes: otopalatodigital syndrome type 1 (1); otopalatodigital syndrome type 2 (1); frontometaphyseal dysplasia (2); Melnick-Needles syndrome (1); Frank-Ter Haar syndrome (1)
Evidence codes: IEA electronic annotation

Associated genes (1):
- flna (filamin A, alpha (actin binding protein 280)): implicated via orthology, IEA based on FLNA (Hsa)

Further genes annotated to more specific terms (2):
- sh3pxd2b (SH3 and PX domains 2B)
- map3k7 (mitogen-activated protein kinase kinase kinase 7)
